Organism: Xenopus laevis
Source: Alliance of Genome Resources disease annotations
Evidence codes: IEA electronic annotation

Associated genes (1):
- efemp2.L (EGF containing fibulin extracellular matrix protein 2 L homeolog): marker via orthology, IEA based on EFEMP2 (Hsa)

Disease: bone osteosarcoma
An osteosarcoma that is an usually aggressive malignant bone-forming mesenchymal neoplasm arising from the bone. It may arise de novo or from a pre-existing lesion of the bone. Pain and a palpable mass are the most frequent clinical sign and symptom. It may spread to other anatomic sites, particularly the lungs.
Identifier: DOID:3376
Synonyms: osteosarcoma of bone; primary osteosarcoma of bone
Parent terms: is a osteosarcoma
